Disease: brain small vessel disease 1
Species: Homo sapiens
Database: Alliance of Genome Resources disease annotations
Description: A brain small vessel disease that is characterized by fragile small blood vessels in the brain, leukoencephalopathy, increased risk of stroke, seizure and migraine and in some cases Axenfeld-Riegar anomaly that has material basis in autosomal dominant inheritance of heterozygous mutation in the collagen type IV alpha 1 chain gene (COL4A1) on chromosome 13q34.
Identifier: DOID:0090125
Synonyms: autosomal dominant retinal arteriolar tortuosity, infantile hemiparesis, and leukencephalopathy; brain small vessel disease 1 with or without ocular anomalies; brain small vessel disease with Axenfeld-Riegar anomaly; brain small vessel disease with Axenfeld-Rieger anomaly; brain small vessel disease with hemorrhage; brain small vessel disease with or without ocular anomalies
Parent terms: is a autosomal dominant disease; is a brain small vessel disease; is a Retinal Hemorrhage; is a Leukoencephalopathies
Evidence codes: IAGP association of genotype and phenotype; IEA electronic annotation

Associated genes (1):
- COL4A1 (collagen type IV alpha 1 chain): implicated, IAGP | implicated via orthology, IEA based on Col4a1 (Mmu), col4a1 (Dre)
